# mitochondrial membrane fission (GO:0090149)

Organism: Homo sapiens
Source: miEAA, GO Annotations indirect mature

microRNAs (9):
hsa-miR-519d-3p hsa-miR-20a-5p hsa-miR-21-5p hsa-miR-106b-5p hsa-miR-17-5p hsa-miR-615-3p hsa-miR-93-5p hsa-miR-20b-5p hsa-miR-25-3p
